Organism: Homo sapiens
Source: Human Protein Atlas

Genes (157):
ACE, ADCY1, ADCY3, ADD1, ADD2, ADD3, AEBP1, AKAP12, AKAP5, ARPP21, ASPM, ATP2B1, ATP2B2, ATP2B3, ATP2B4, CACNA1C, CACNA1S, CALD1, CAMK1, CAMK1D, CAMK1G, CAMK2A, CAMK2B, CAMK2D, CAMK2G,
CAMK4, CAMKK1, CAMKK2, CAMKV, CASK, CDK5RAP2, CEP97, CFAP221, CNGA2, CNN1, CNN2, CNN3, CTH, DAPK1, DAPK2, DRC9, EDF1, EEF2K, ENKUR, EPB41, EWSR1, FAS, FBXL2, GAP43, GEM,
INVS, IQCB1, IQGAP1, IQGAP2, IQGAP3, ITPKA, ITPKB, ITPKC, KCNH1, KCNH5, KCNN1, KCNN2, KCNN3, KCNN4, KCNQ1, MAP2, MAP6, MAP6D1, MARCKS, MARCKSL1, MYH1, MYH10, MYH11, MYH13, MYH14,
MYH15, MYH2, MYH3, MYH4, MYH6, MYH7, MYH8, MYH9, MYLK, MYLK2, MYO10, MYO15A, MYO1A, MYO1B, MYO1C, MYO1D, MYO1E, MYO1F, MYO1G, MYO5A, MYO5B, MYO5C, MYO6, MYO7A, MYO9B,
NDUFAF4, NOS1, NOS2, NOS3, NRGN, OBSCN, ORAI1, PCNT, PCP4, PDE1A, PDE1B, PDE1C, PHKA1, PHKA2, PHKB, PHKG1, PHKG2, PLA2G6, PNCK, PPP3CA, PPP3CB, PPP3CC, RASGRF2, REM1, RIT2,
RRAD, RYR1, RYR2, RYR3, SCN5A, SLC8A1, SLC8A2, SLC8A3, SLC9A1, SMTNL1, SNTA1, SNTB1, SNTB2, SPATA17, SPHK1, SPTAN1, SPTBN1, SRY, STRN, STRN3, STRN4, SYT7, TJP1, TRPM3, TRPM4,
TRPV1, TRPV4, TRPV5, TRPV6, TTN, UBR4, USP6

Gene class: Calmodulin-binding
